Organism: Homo sapiens
Source: Harmonizome dataset Rummagene Transcription Factor Associations 2026
Set type: transcription factor
Association: gene-transcription factor associations from automated text-mining of biomedical literature
Measurement: association by text-mining

Genes (221):
ACSL4, ACTN2, ADAMTSL1, ADARB1, ADCY2, AHDC1, AHI1, AJAP1, ANK3, ANKRD44, ANO3, ANO4, AP1B1, APP, ARHGAP20, ARHGEF28, ASAP1, ASTN1, ATP1B1, AUTS2, B3GAT1, BCL11A, BRWD1, C1QTNF7, CABYR,
CACNA1A, CALM2, CALN1, CAMK1D, CAMK2A, CASK, CDC42, CDH13, CDH4, CDH8, CDK7, CELF2, CERS4, CHGB, CHSY3, CLVS1, CMYA5, CNTN3, CNTNAP2, COL11A1, CPNE4, CPNE5, CRADD, CSMD1, CSMD2,
CSMD3, CYLD, DACH2, DCC, DGKG, DLG2, DLGAP3, DNM1L, DOCK10, DPP10, DPP6, DSCAM, DSCAML1, E2F3, EBF1, EFNA5, ELOVL5, ENPP2, EPHA5, EPHA7, ERBB4, EXT1, FAM135B, FAR2, FAT4,
FLRT2, FRMD4B, GABRB3, GFRA1, GPC3, GPC6, GPR158, GRIA1, GRID2, GRIN2A, GRIN2B, GRIN3A, GRM7, HDAC9, HECW1, HMCN1, IL1RAPL1, JPH4, KCNC2, KCND2, KCNH5, KCNIP1, KCNMA1, KCNQ5, KCNT2,
KHDRBS2, KIAA1549L, KLHL29, LAMB1, LANCL1, LGI2, LIMCH1, LINGO2, LRP1B, LRP8, LRRC4C, LRRC7, LRRN2, LRRTM4, MAML2, MATN2, MEIS1, MGAT4C, MPPED2, MTUS2, MYO1E, MYT1L, NAP1L1, NAV3, NCAM2,
NMNAT2, NOS1AP, NRP1, NRXN1, NRXN3, NSG1, NSG2, NTM, NTN4, NTRK2, NXPH1, OPCML, OSBPL6, OTOF, OVGP1, PARD3B, PARM1, PCDH15, PCDH9, PDE4D, PEAK1, PEX5L, PGCKA1, PHKA2, PIEZO2,
PKD2, PLCB1, PLEKHH2, PLXDC2, PLXNA4, PPP3CA, PREX2, PRICKLE2, PSD3, PTPRB, PTPRO, PTPRR, PTPRT, RAPGEF5, RBFOX1, RBMS1, RBMS3, RGS6, RHBDL3, RIMS2, RPS6KA2, RYR2, SCN5A, SEMA6D, SERPINE2,
SETBP1, SF1, SFMBT2, SGCZ, SGK1, SH3KBP1, SH3PXD2B, SHISA6, SLC24A4, SLC35F3, SOCS2, SON, SORCS1, SV2C, SYNE2, SYT6, SYT9, TEX2, THRB, TLN2, TMEM132B, TNIK, TNRC6C, TPM1, TRHDE,
TRPC4AP, TRPM3, TSHZ2, TSPAN13, UBR5, UNC5D, UNC79, VAT1L, VSNL1, WDFY2, WSCD2, YME1L1, YPEL2, ZBTB20, ZC3H15, ZDHHC22, ZMAT4, ZNF536, ZNF608, ZNF804A, ZNF804B

Gene set: PMC11801220-NIHMS2038999-supplement-14.xlsx-Exc-MAFA-gene_MAFA
Study: PMC11801220
